GO term: meiosis I
Species: Candida dubliniensis CD36
Database: Gene Ontology annotations
Description: The first meiotic nuclear division in which homologous chromosomes are paired and segregated from each other, producing two haploid daughter nuclei.
Identifier: GO:0007127
Synonyms: meiosis I nuclear division
Parent terms: is a meiosis I cell cycle process; is a meiotic nuclear division
Child terms with annotated genes: reciprocal meiotic recombination (16); dynein-driven meiotic oscillatory nuclear movement (1); homologous chromosome segregation (9)
Aspect: biological process
Evidence codes: IEA electronic annotation

Genes annotated directly (1):
- CD36_54400 (uncharacterized protein): acts upstream of or within, IEA

Further genes annotated to more specific terms (25):
BUB1 CD36_10560 CD36_21800 CD36_27700 CD36_32900 CD36_83980 CDC28 CDC5 DLH1 HRR25 HTA1 IPL1 MPH1 MRE11 MSH3 PPH21 RAD1 RAD51 RAD54 RAD57 SKP1 SPO11 TEL1 TOP2 TPD3
